# SMAD3 protein complex

Organism: Homo sapiens
Source: Enrichr library Jensen COMPARTMENTS
Set type: proteins located in a subcellular compartment
Resource: http://compartments.jensenlab.org/

Genes (55):
- OLFM2 (olfactomedin 2)
- TGFBR2 (transforming growth factor beta receptor 2)
- LAMC2 (laminin subunit gamma 2)
- FST (follistatin)
- NLRC5 (NLR family CARD domain containing 5)
- CIITA (class II major histocompatibility complex transactivator)
- FERMT1 (FERM domain containing kindlin 1)
- BCL3 (BCL3 transcription coactivator)
- SMAD4 (SMAD family member 4)
- PPM1A (protein phosphatase, Mg2+/Mn2+ dependent 1A)
- SMAD3 (SMAD family member 3)
- SMURF2 (SMAD specific E3 ubiquitin protein ligase 2)
- ASIC3 (acid sensing ion channel subunit 3)
- ID3 (inhibitor of DNA binding 3)
- POGLUT1 (protein O-glucosyltransferase 1)
- HSA-MIR-140-5P
- ST13 (ST13 Hsp70 interacting protein)
- SMAD2 (SMAD family member 2)
- MYC (MYC proto-oncogene, bHLH transcription factor)
- ZFYVE9 (zinc finger FYVE-type containing 9)
- ANGPTL4 (angiopoietin like 4)
- TGFB1 (transforming growth factor beta 1)
- ERBIN (erbb2 interacting protein)
- HSA-MIR-23A-3P
- ANGPTL2 (angiopoietin like 2)
- SAMD3 (sterile alpha motif domain containing 3)
- LHCGR (luteinizing hormone/choriogonadotropin receptor)
- CDKN2B (cyclin dependent kinase inhibitor 2B)
- PITX2 (paired like homeodomain 2)
- ECM1 (extracellular matrix protein 1)
- MMP16 (matrix metallopeptidase 16)
- SMAD7 (SMAD family member 7)
- WWP2 (WW domain containing E3 ubiquitin protein ligase 2)
- FOXL2 (forkhead box L2)
- SKIL (SKI like proto-oncogene)
- FERMT2 (FERM domain containing kindlin 2)
- DPT (dermatopontin)
- ACVR1C (activin A receptor type 1C)
- TMPRSS2 (transmembrane serine protease 2)
- HSA-MIR-590-5P
- SERPINE1 (serpin family E member 1)
- TNFAIP6 (TNF alpha induced protein 6)
- HYAL1 (hyaluronidase 1)
- SPAM1 (sperm adhesion molecule 1)
- STAT1 (signal transducer and activator of transcription 1)
- ACVR1B (activin A receptor type 1B)
- TGFBR1 (transforming growth factor beta receptor 1)
- CDK8 (cyclin dependent kinase 8)
- TIMP1 (TIMP metallopeptidase inhibitor 1)
- HYAL2 (hyaluronidase 2)
- S100A8 (S100 calcium binding protein A8)
- SMAD6 (SMAD family member 6)
- SMAD5 (SMAD family member 5)
- TRIM62 (tripartite motif containing 62)
- TFG (trafficking from ER to golgi regulator)
